MP_ABNORMAL_FACIAL_MORPHOLOGY
Mus musculus, MSigDB 2026.2.Mm, Mammalian Phenotype Ontology

any structural anomaly of the face

Exact source: MP:0003743

Members (1011):
Ift56, Krtap9-5, Npy2r, Cplane1, Ssu2, Xpot, Kdelr2, Hacd1, Col2a1, Foxa2, Dock1, Gfpt2, Bpnt2, Grb2, Pax9, Zfhx4, Parva, Nf2, Pnpla1, Rasl11b, Foxn3, Edn1, Bnc2, Cdc73, Ascl5,
Zc2hc1b, Mmachc, Diaph1, Tgif1, Ift172, Dlx1, Osr2, Efna5, B3glct, Hnrnpa1, Schip1, Cckar, Rbbp7, Sh3bp2, Otud7a, Twsg1, Nsd2, Pibf1, Ficd, Braf, Ror2, Prtg, Otx2, Dnm3os, Fgfr2,
Fgf13, Lrig3, Aldh1a3, Rpgrip1l, Chtop, Megf8, Cramp1, Cacna1c, Tmem94, Ermp1, Lgr6, Cnnm4, Ibsp, Jag1, Pkhd1, Lztr1, Krt6a, Sumo1, Nxn, Zfat, B9d2, Pcsk5, Inhba, Tfap2a, Wwtr1,
Adamts2, Tacc3, Pfas, Chl1, Lmo4, Ski, Prss47, Arb2a, Cabp5, Cyp2e1, Grhl3, Bcl3, Gli3, Mmp2, Tpo, Slc4a4, Ebf2, Fam107b, Phc1, Stac3, Pitx1, Rbm45, Hspg2, Alpl, Rdh10,
Hoxa2, Gtf2ird1, Gdf11, Slc35a3, Cyp26b1, Ska1, Gas2l2, Barx1, Tyro3, Fbxw20, Trim71, Ntn1, Scube1, Rexo1, Ap2b1, Fst, Kynu, Brat1, Mgat2, Kcnn4, Hsp90aa1, Vwde, Or2b4, Ep300, Jarid2,
Evc, Ift57, Evc2, Vangl2, Loxl3, Ambn, Ten1, Nek1, Sp7, Gt(ROSA)26Sor, Adgra2, Csf1r, Fezf1, Tiparp, Edar, Myh10, Mllt10, Hapln1, Ppia, Asap1, Tctn2, Pitx2, Chd1, Cdh11, Krt13,
Smpd3, Zdhhc20, Tnfrsf11a, Cep97, Sfpq, Klhdc2, Fbn2, Mtf2, Oca2, Disp1, Traf6, Dpp9, Gfy, Camk4, Krt14, Efnb2, Gbx2, Kras, Trp53, Midn, Insm1, Pole4, Ehmt1, Sall3, Sim2,
Ccnd1, Ptch1, Gab1, Tmem161b, Trappc10, Elp1, Tmem106b, Pomgnt1, Vps25, Adamts3, Cobll1, Dctn5, Ccp110, Trp63, Csrnp1, Brd4, Lgals1, Ism1, Cdk13, Zzef1, Slc32a1, Nkx2-3, Acp4, Egfr, Cbx1,
Wdr72, Pdgfc, Twist1, Kremen1, Tent5a, Krt36, Crebbp, Nfic, Fgfr3, Fbxw15, Focad, Fgfr1, Peds1, Jkamp, Dph1, Egr2, Sh3pxd2b, Eif3k, Mettl5, Ddc, Bbs4, Pdgfra, Mbd6, Agpat2, Ednrb,
Fbn1, Fras1, Apc, Cep135, Lrrk1, Fam20c, Dnah5, Dzip1l, Morc2a, Smoc2, Smoc1, Map3k11, Ctsl, Dsg3, Spred1, Cilk1, Itga6, St14, Gkn1, Bnip2, Nabp2, Cdon, Usp1, Pdgfrb, Eps8l3,
Slc39a13, Slc26a2, Sox2, Dlx2, Relt, Nfam1, Otulin, Slc25a1, Zfp414, Tbx1, Hnrnph2, Cbx5, H13, Tnf, Ppfibp1, Col27a1, Gsc, Ndst1, Spry2, Esrp1, Tbx22, Limk2, Fzd2, Apmap, Cdh3,
Trpm6, Clps, Amtn, Ano5, Ncoa3, Robo1, Ptpn14, Satb2, Ryr1, Tbx15, Tgfbr3, Chst11, Zfp950, Hoxb8, Foxc1, Micu1, Arhgap29, Atr, Smarca4, Dnase1l2, Tbc1d32, Gsx2, Wdpcp, Pth1r, Dhcr7,
Msx1, Carns1, Gmds, Csgalnact1, Frem2, Uggt1, Tmem132a, Foxc2, Nbea, Marchf6, Hectd1, Plxnd1, Kcnj2, Zmynd11, Mthfd2, Fign, Vmn2r1, Pbx1, Idua, Dlx5, Lef1, Hoxa3, Eps8l2, Cdkn1b, Ift88,
Sos1, Ifnk, Skor2, Snx3, Pias1, B9d1, Etv5, Slc10a7, Foxg1, Rogdi, Prdm8, Mmp20, Alkbh1, Pgap1, Alx3, Gzmb, Raf1, Mmp14, Six1, Tubb2b, Pax7, Shh, Arid5b, Kirrel3, Ehf,
Krt16, Lrrc32, Sp6, Tmem107, Meis3, Cetn2, Gjb3, Atp11a, Ccl2, Kptn, Acvr2a, Large1, Marveld2, Dlx6, Fam227b, Agap1, Miga2, Klf2, Psph, Ide, Kat6b, Slc20a2, Klf4, Kat14, Sostdc1,
Hic1, Smad2, Sufu, Dpcd, Haao, Mplkip, Bmp3, Gmnc, Mir140, Lpar1, Plag1, Apex2, Slmap, Rad23b, Bex3, Dsc1, Peak1, Wnt10a, Fgf10, Lama5, Atf4, Dip2a, Ehbp1l1, Nos2, Trpv4,
Tyk2, Rai1, Tet1, Myzap, Traf3ip2, Foxe1, Colgalt1, Krt6b, Gadl1, Csf1, Rreb1, Zc3hc1, Hoxb1, Tnfrsf11b, Cdk20, Fbxw7, Fgfr1op2, Foxh1, Kif20b, Duoxa2, Npepps, Lpar4, Ighmbp2, Pax3, Bdnf,
Lrp2, Hat1, Crkl, Ptov1, Gtf2i, Smad7, Dnmt3a, Rspo2, Lgr5, Sec23b, Pou1f1, Acan, Bcl2, Nxnl2, Cbx2, Nubp2, Grhl2, Snai2, Klk4, Ece1, Tcf7l2, Slc4a2, Vmn2r81, Tcirg1, 2510009E07Rik,
Wdr19, Nsun2, Wdfy3, Kdf1, Vps54, Slx4, Nog, Gatad2b, Fezf2, Gldc, Bmp1, Nectin1, Mn1, Dhrs3, Plod3, Col11a2, Tchp, Ihh, Foxi3, Tgfb3, Slco4c1, Tfcp2l1, Luzp1, Fbln1, Polr1b,
Pappa2, Sox5, Trps1, Inpp5e, Hras, Irx3, Dkk1, Akap9, Sp3, Tll1, Dlg1, Ccdc90b, Mfsd12, Cdk10, Met, Abca12, Lyn, Mbd5, Src, Samm50, Dnah11, Brd2, Dvl3, Itga11, Zfp423,
Lgi4, Sox14, Ybx1, Os9, Pvr, Lama3, Cftr, Cpne7, Drc1, Tmem67, Rara, Dspp, Ifitm5, Xylt1, Slc38a4, Pgap2, Irx1, Ank, Ltbp1, Nrp2, Tbx3, Shroom3, Pcsk6, Aqp3, Daam2,
Npc1, Foxf2, Ccdc39, Dst, Nphp3, Itch, Chuk, Gabrb3, Pcgf3, Top2b, Slc24a4, Nedd4, Antxr1, Adamts6, Hand2, Tgds, Impa1, Zfand5, Papss2, Cycs, Sfn, Acadsb, Rab3gap2, Jmjd4, Chrd,
Anxa1, Nf1, Tmem216, Trpc2, Fgf6, Nfatc3, Exoc3l2, Cdk2ap1, Fancl, Frem1, Baz1b, Cbs, Kat6a, Ccdc154, Rnf168, Tapt1, Gad1, Rhobtb3, Prickle1, Slc35d1, Kif27, Zmpste24, Ccdc14, Gskip, Slc38a10,
Sppl3, Npr2, Tulp3, Erf, Gpc3, Runx2, Amt, Uros, Pthlh, Ing5, Fbln5, Mdga2, Il1r1, Ostm1, Nt5e, Wbp11, Tom1l2, Lhx8, Il10, Nfkbiz, Shox2, Alx4, Dyrk2, Ptbp2, Akr1a1,
Colec10, Flnb, Hmox1, Cfap206, Ifitm1, Mecom, Dnai1, Asph, Gas1, Hyal2, Hipk2, Dync2h1, Ypel2, Pign, Rims4, Fam83h, Mkks, Dsp, Insig1, Spi1, Grem2, Cbfb, Fgf9, Tmco1, Abi3bp,
Sp8, Zfp521, Rax, Hsd17b4, Gata3, Mitf, Alx1, Tuba1a, Memo1, Hdac8, Capn6, Anp32b, Galnt3, Dync2i1, Pabir2, Gjb2, Jmjd6, Ehd1, Dnmt3b, Aff3, Ptpn11, Bbs1, Mks1, Glg1, Ppp2r1b,
Cyb561, Dmrt3, Xrcc5, Arl2bp, Cc2d2a, Slc7a7, Hhat, Adam23, Cdo1, Rab34, Eya1, Hbs1l, Gli2, Pbx3, Slc6a5, Prdm16, Klhl17, Glce, Creb3l2, Mast4, Pkdcc, Casp9, Nell1, Tgfb1, Crk,
Hoxc13, Ift27, Pou3f3, Thoc2, Dhx35, Zfp366, Pigv, Npy1r, Ssr2, Smg9, Sirt1, Pds5a, Slc39a9, Fuz, Ptpn9, Kifbp, Opa3, Rb1, Sall4, Hesx1, Atmin, Trabd2b, Ttc28, Il12b, Nkd1,
Cnbp, Wnt9b, Chrnb1, Pds5b, Nipbl, Trp53bp2, Strada, Efnb1, Chd7, Psip1, Sptbn1, Fbxw16, Pcnt, Prkra, Tbx2, Col11a1, Ambra1, Pou2f3, Pnn, Recql4, Col1a1, Axin2, Irf6, Ednra, Appbp2,
Zeb1, Asxl1, Entpd2, Fhip1b, Pdpk1, Fgf18, Isx, Ropn1l, Lrp6, Ahdc1, Lrig1, Gsk3b, Gabrg1, Snx10, Gmpr, Lztfl1, Qrich1, Mia3, Esyt1, Msx2, Neu1, Nisch, Nfe2l2, Ifng, Tnn,
Pkd1, Atp6v0a1, Mnt, Arsb, Csnk2a1, Lamc2, Atpaf2, Hmga2, Itgb4, Med13l, Errfi1, P3h2, Tent5c, Atg4b, Cnga2, Tnrc18, Itgb1bp1, Itgb8, Scyl1, Ctnnb1, Togaram1, Ctsa, Sparc, Cpap, Vmn2r117,
Gjb6, Edaradd, Amelx, Mecp2, Fam91a1, Pou2af2, Trp73, Ccn2, Col10a1, Clcn5, Tppp3, Stag1, Fes, Itgb1, Cacna1s, Adamtsl2, Fbxo11, Fancc, Rps6ka3, Rfng, Wwp2, Ift140, Nectin3, Oas1c, Notum,
Fig4, Qsox1, Bbx, Fmc1, Eya4, Rere, H2bc21, Wrn, Rgl1, Ngfr, Dcaf5, Tmem209, Ripk4, Wsb2, Mef2b, Meox2, E2f6, Hr, Ctdsp1, Mex3b, Cyp51, Prrx1, Itgav, Fam219a, Sc5d,
Pax1, Asphd1, Mtmr9, Actn4, Chaserr, Spry4, Ftl1, Ccno, Ddx10, Fgf20, Sgpl1, Cfap161, Sclt1, Dcn, Tgfb2, Pex2, Nprl3, Vdr, Cdkn1c, Tead1, Fanci, Lrp4, Twist2, Setd5, Wiz,
Rpl38, Cecr2, Cask, Eda, Slc25a21, Six2, Trex1, Bbs2, Slc6a3, Vegfa, Flna, Sharpin, B3gnt2, Hcfc1, Ascl1, Ryk, Krt5, Mybphl, Ankrd11, Casp3, Ddr2, Gcn1, Krt4, Inppl1, Abcc6,
Ctnnbip1, Phex, E2f4, Clock, Enkur, Clcn7, Kmt2d, Ift25, Kif7, Slc13a4, Gng8, Mafb, Rcn3, Ube3b, Nsd3, Sirt6, E330023G01Rik, Zic3, Foxn4, Ptk7, Vax1, Cep290, E2f3, Vmn2r116, Adgrf2,
Nkx3-2, Hmgb1, Itgb6, Kdm6a, Fgfrl1, Specc1l, Kmt2a, Wnt9a, Prkar1a, Pes1, Lhx5, Sik3, Bmp7, Rlbp1, Lasp1, Plau, Slc27a4, Pfdn1, Tgfa, Lmna, Cplane2, Golgb1, Gpc6, Tcof1, Hoxb2,
Cdk17, Atf5, Kif1b, Ids, Bmp5, Cert1, 4930453N24Rik, Ltbp3, F7, Tshz1, Sh3pxd2a, Fam20a, Enpp1, Kcnq3, Fbxw18, Ccm2, Sox9, Fer, Sox11, Dnm2, Cdkn1a, Lrrc56, Col7a1, Dmp1, Nosip,
Vps4a, Mmp21, Ttc8, Bcorl1, Hs2st1, Ckap5, Ctsk, Tnfsf11, Ncoa6, Gja1, Lamb3, Chst14, Tmem273, Rgs2, Acta1, Lhx2, Sox3, Dym, Odaph, Jag2, Cyb5d1, Gusb, Enam, Arl6, Gnptab,
Etnppl, Gpc4, Sdccag8, Wnt5a, Fos, Zic5, Bcl11b, Pax6, Zdhhc2, Gnb1, Sorl1, Wdr11, Klhl25, Pak1ip1, Trip11, Ubn2, Sfr1, Kcnj13, Il4, Coro1c, Tbx10, Kdm3b, Bmp4, Rit1, Postn,
Abhd5, Carm1, Pdss2, Smg1, Tmem53, Fbxo42, Abcg5, Igf2bp1, Mink1, Flvcr1, Apaf1
